positive regulation of intracellular protein transport
Homo sapiens, Gene Ontology annotations

Any process that activates or increases the frequency, rate or extent of the directed movement of proteins within cells.

Identifier: GO:0090316
Parent terms: is a positive regulation of intracellular transport; is a regulation of intracellular protein transport; is a positive regulation of protein transport
Regulates: positively regulates intracellular protein transport
Child terms with annotated genes: positive regulation of protein import into nucleus (36); positive regulation of protein export from nucleus (19); positive regulation of endosome to plasma membrane protein transport (2)
Aspect: biological process
Evidence codes: IDA direct assay; IEA electronic annotation; IMP mutant phenotype; ISS sequence or structural similarity

Genes annotated directly (22):
- ASPH (aspartate beta-hydroxylase): involved in, IDA PMID:22586105
- B3GAT3 (beta-1,3-glucuronyltransferase 3): involved in, IMP PMID:24425863
- CEP131 (centrosomal protein 131): involved in, IMP PMID:24550735
- CEP290 (centrosomal protein 290): involved in, IMP PMID:22797915
- CHRM1 (cholinergic receptor muscarinic 1): involved in, IEA
- ICE1 (interactor of little elongation complex ELL subunit 1): involved in, IMP PMID:23932780
- KIF20B (kinesin family member 20B): involved in, ISS; IEA
- OAZ1 (ornithine decarboxylase antizyme 1): involved in, ISS; IEA
- OAZ2 (ornithine decarboxylase antizyme 2): involved in, ISS; IEA
- OAZ3 (ornithine decarboxylase antizyme 3): involved in, IEA
- PCM1 (pericentriolar material 1): involved in, IMP PMID:22797915; IMP PMID:24550735
- PCNT (pericentrin): involved in, IMP PMID:22797915
- PDCD10 (programmed cell death 10): involved in, IMP PMID:27807006
- PLK3 (polo like kinase 3): involved in, IMP PMID:20951827
- PRR5L (proline rich 5 like): involved in, IMP PMID:21964062
- RAB29 (RAB29, member RAS oncogene family): involved in, IMP PMID:24788816
- RIPOR1 (RHO family interacting cell polarization regulator 1): involved in, IMP PMID:27807006
- RUFY3 (RUN and FYVE domain containing 3): involved in, ISS
- TENM1 (teneurin transmembrane protein 1): involved in, ISS
- TPR (translocated promoter region, nuclear basket protein): involved in, IMP PMID:19273613; IEA
- VAMP2 (vesicle associated membrane protein 2): involved in, ISS
- ZFAND1 (zinc finger AN1-type containing 1): involved in, IMP PMID:29804830

Further genes annotated to more specific terms (52):
- AKAP5 (A-kinase anchoring protein 5)
- AKT1 (AKT serine/threonine kinase 1)
- ANP32B (acidic nuclear phosphoprotein 32 family member B)
- BAG3 (BAG cochaperone 3)
- CAMK1 (calcium/calmodulin dependent protein kinase I)
- CDH1 (cadherin 1)
- CDK1 (cyclin dependent kinase 1)
- CHP2 (calcineurin like EF-hand protein 2)
- DMAP1 (DNA methyltransferase 1 associated protein 1)
- ECT2 (epithelial cell transforming 2)
- EFCAB7 (EF-hand calcium binding domain 7)
- EMD (emerin)
- EP300 (EP300 lysine acetyltransferase)
- FAM170A (family with sequence similarity 170 member A)
- FLNA (filamin A)
- GAS6 (growth arrest specific 6)
- GSK3B (glycogen synthase kinase 3 beta)
- HCLS1 (hematopoietic cell-specific Lyn substrate 1)
- HDAC3 (histone deacetylase 3)
- HSP90AA1 (heat shock protein 90 alpha family class A member 1)
- HYAL2 (hyaluronidase 2)
- IL1B (interleukin 1 beta)
- IPO5 (importin 5)
- JAK2 (Janus kinase 2)
- JUP (junction plakoglobin)
- LEP (leptin)
- LINC01134 (long independently transcribed non-coding RNA 1134)
- MAVS (mitochondrial antiviral signaling protein)
- MDM2 (MDM2 proto-oncogene)
- MLLT6 (MLLT6, PHD finger containing)
- PIK3R1 (phosphoinositide-3-kinase regulatory subunit 1)
- PIK3R2 (phosphoinositide-3-kinase regulatory subunit 2)
- PRKCD (protein kinase C delta)
- PRKD1 (protein kinase D1)
- PRP4K (pre-mRNA processing factor kinase PRP4K)
- RAN (RAN, member RAS oncogene family)
- RAPGEF3 (Rap guanine nucleotide exchange factor 3)
- RBM22 (RNA binding motif protein 22)
- SFN (stratifin)
- SIRT6 (sirtuin 6)
- SMAD3 (SMAD family member 3)
- TARDBP (TAR DNA binding protein)
- TGFB1 (transforming growth factor beta 1)
- TRIM28 (tripartite motif containing 28)
- UBR5 (ubiquitin protein ligase E3 component n-recognin 5)
- XBP1 (X-box binding protein 1)
- XPO4 (exportin 4)
- YWHAE (tyrosine 3-monooxygenase/tryptophan 5-monooxygenase activation protein epsilon)
- ZC3H12A (zinc finger CCCH-type containing 12A)
- ZDHHC2 (zDHHC palmitoyltransferase 2)
- ZIC1 (Zic family zinc finger 1)
- ZPR1 (ZPR1 zinc finger)
